Protein Synthesis: Proline
Homo sapiens, PathWhiz, Enrichment Map gene sets

Identifier: PW113695

Genes (80):
- RPS10 (ribosomal protein S10)
- UBA52 (ubiquitin A-52 residue ribosomal protein fusion product 1)
- RPL35A (ribosomal protein L35a)
- RPS16 (ribosomal protein S16)
- RPL12 (ribosomal protein L12)
- RPL36 (ribosomal protein L36)
- RPL29 (ribosomal protein L29)
- RPS20 (ribosomal protein S20)
- RPL36A (ribosomal protein L36a)
- RPS28 (ribosomal protein S28)
- RPL41 (ribosomal protein L41)
- RPL31 (ribosomal protein L31)
- RPS6 (ribosomal protein S6)
- RPS29 (ribosomal protein S29)
- RPL18A (ribosomal protein L18a)
- RPL15 (ribosomal protein L15)
- RPL30 (ribosomal protein L30)
- RPS13 (ribosomal protein S13)
- RPS17 (ribosomal protein S17)
- RPL10A (ribosomal protein L10a)
- RPS26 (ribosomal protein S26)
- RPL27A (ribosomal protein L27a)
- RPS14 (ribosomal protein S14)
- RPL17 (ribosomal protein L17)
- RPS23 (ribosomal protein S23)
- RPL13 (ribosomal protein L13)
- RPS8 (ribosomal protein S8)
- RPL24 (ribosomal protein L24)
- RPS25 (ribosomal protein S25)
- RPS3A (ribosomal protein S3A)
- RPS12 (ribosomal protein S12)
- RPL6 (ribosomal protein L6)
- RPL4 (ribosomal protein L4)
- RPLP0 (ribosomal protein lateral stalk subunit P0)
- RPSA (ribosomal protein SA)
- RPS7 (ribosomal protein S7)
- RPLP2 (ribosomal protein lateral stalk subunit P2)
- RPL19 (ribosomal protein L19)
- FAU (FAU ubiquitin like and ribosomal protein S30 fusion)
- RPL11 (ribosomal protein L11)
- RPS9 (ribosomal protein S9)
- RACK1 (receptor for activated C kinase 1)
- RPL23A (ribosomal protein L23a)
- RPS3 (ribosomal protein S3)
- RPL3 (ribosomal protein L3)
- RPL27 (ribosomal protein L27)
- RPS18 (ribosomal protein S18)
- RPL37 (ribosomal protein L37)
- RPL32 (ribosomal protein L32)
- RPL34 (ribosomal protein L34)
- RPL14 (ribosomal protein L14)
- RPL22 (ribosomal protein L22)
- RPL9P8 (ribosomal protein L9 pseudogene 8)
- RPL7A (ribosomal protein L7a)
- RPL39 (ribosomal protein L39)
- RPL35 (ribosomal protein L35)
- RPL8 (ribosomal protein L8)
- RPL13A (ribosomal protein L13a)
- RPS5 (ribosomal protein S5)
- EPRS1 (glutamyl-prolyl-tRNA synthetase 1)
- RPS15 (ribosomal protein S15)
- RPL5 (ribosomal protein L5)
- RPL28 (ribosomal protein L28)
- RPS11 (ribosomal protein S11)
- RPS21 (ribosomal protein S21)
- RPS19 (ribosomal protein S19)
- RPL23 (ribosomal protein L23)
- RPLP1 (ribosomal protein lateral stalk subunit P1)
- RPL7 (ribosomal protein L7)
- RPL26 (ribosomal protein L26)
- RPL10 (ribosomal protein L10)
- RPS15A (ribosomal protein S15a)
- RPL21 (ribosomal protein L21)
- RPS2 (ribosomal protein S2)
- RPL18 (ribosomal protein L18)
- RPS27 (ribosomal protein S27)
- RPL38 (ribosomal protein L38)
- RPS4X (ribosomal protein S4 X-linked)
- RPL37A (ribosomal protein L37a)
- RPS24 (ribosomal protein S24)
